Organism: Macaca mulatta
Source: Gene Ontology annotations
Aspect: biological process
Evidence codes: IEA electronic annotation

Genes annotated directly (1):
- CLEC14A (C-type lectin domain containing 14A): involved in, IEA

GO term: vascular endothelial growth factor receptor-3 signaling pathway
The series of molecular signals initiated by a ligand binding to a vascular endothelial growth factor receptor-3 (VEGFR-3) on the surface of a target cell, and ending with the regulation of a downstream cellular process, e.g. transcription.
Identifier: GO:0036325
Synonyms: FLT4 signaling pathway; VEGFR-3 signaling pathway; VEGFR3 signaling pathway
Parent terms: is a vascular endothelial growth factor receptor signaling pathway
